Organism: Homo sapiens
Source: ChEA3 tissue library, brain
Content: genes co-expressed with the factor in samples of this tissue

Co-expressed genes (300):
NTRK1, DLL3, CHRNA1, XKR7, GPR142, NHLH1, RP11-432M8.11, IGFBPL1, PKDCC, CHRNA3, GPRIN3, RP11-321E2.10, RP11-432M8.17, RP11-432M8.9, PPP1R17, NHLH2, RP11-321E2.13, RP11-432M8.13, H4C6, AFAP1, RP11-735A19.2, ALPG, THBS4, PCBP4, H2BC10,
NEUROG1, MBD3L3, TRIM43, EBF3, INSM1, H2BC14, H4C2, P2RX1, H3C6, PRAMEF12, H4C13, CHST8, H2BC12, TRIM43B, TUBB3, H3C11, BHLHE23, EBF1, ORM2, H2BC8, SIM1, DBN1, H2BC17, H4C14, MFNG,
HTR3A, MICAL1, GFRA1, ACLY, MIB1, H3C13, H3C10, H3C8, PRDX1, MBD3L2, KLHL4, MBD3L5, ACER2, H4C8, H2BC5, SPON2, PHOX2B, H3C7, PRKCI, FAM90A27P, H2AC7, RP11-777B9.5, H2BC9, LIN28B, GMIP,
TP53I11, PRAMEF2, H2BC11, H2BC6, GRM2, SHOX2, RP11-304C16.2, PRAMEF8, BTBD17, CXorf65, SLC38A5, ROBO1, TRAF4, H3C1, THSD7B, H2BC18, H2AC6, RP11-313I2.5, PRAMEF14, H2BC7, EBF2, RHBDL3, MAFA, H4C11, DISP3,
HES6, SPATA31E1, NBPF4, SSU72P6, CCL1, H3C15, H3C14, NRAS, ARL5B, NKX1-2, CTB-25J19.1, CILP2, PMEL, FAM90A28P, DMRTA1, H2BC13, MYCL, H3C2, DRD2, H2BC21, RP11-304C16.3, TMEM169, RBP1, MYCLP1, CBFA2T2,
H2AC8, MTRNR2L6, SSU72L6, RP5-831C21.1, ONECUT2, H4C4, CD24, GREB1L, SLC44A3, FNDC5, RP11-49E18.1, TEAD2, RCOR2, TNPO1, TAGLN3, ZSWIM3, FSCN1, KDM1A, H4C5, PIM2, RNASE11, FTH1P24, ARL4D, CSH1, H3C4,
ZC3H12C, H2BC4, CECR2, CRIPTO, RBM46, TRIM71, RP11-1H8.4, MYT1, PCDHB5, THSD7A, SSTR2, POU5F1, OR13H1, ST18, RP11-554D14.4, EYA2, CSPG4P3Y, H2AC4, CHD7, LRRN1, ELAVL4, CCDC50, FGD4, RP5-1155K23.4, RP11-366M4.14,
MAPK8, PRAMEF34P, SNAI1P1, SSU72L5, H4C1, SHD, H2AC14, CH17-164J11.1, NONO, KLF18, CSDE1, MTRNR2L8, PRSS12, EPB41, ACVR2B, EPHA1, CTNNB1, HRC, PELI2, MMP23A, TCP10L, VASH2, PHF21B, GADD45G, ZFP42,
AC004870.5, RP1-34B20.21, ZFTA, ELAVL2, TRIM49C, H2AC16, ZNF462, TNFRSF19, AF165138.7, RIMBP3C, CCT3, DEFB115, LZTS1, DLL4, AC116050.1, SESN3, CYP51A1, MAPKAPK2, GAA, A4GALT, WIPI1, GABRB3, KDM4E, CASP3, RPL39P6,
INKA2, CBLB, PHC2, NKAIN4, RYR1, EIF4G2, STARD4, CRABP1, PSTPIP1, SUPT20HL2, EZR, NREP, NDUFB4P4, MSC, UTS2R, RHOU, CHRND, VWFP1, CACNA1H, NKAIN1, NGFR, USP9X, MTMR6, TRIM62, DCC,
CFAP298, GPHA2, LEFTY2, MFAP4, CHD4, PRAMEF7, MYL4, P2RX3, TLX3, RP11-432M8.8, RP11-263I1.1, RPL31P53, ACSL4, EIF4A1, KDM5B, DOCK6, HEYL, TBC1D16, LIMD2, CRMP1, TRIM49, SINHCAF, CTD-2313N18.8, H4C16, GCK,
TRIM28, MDGA1, H2BC12L, AC104131.1, PDE7A, BCL7A, CDKN1C, CELSR3, OR5BH1P, FOXN2, RP11-366M4.19, EIF4EBP2, SUSD2, H4C9, LIN28A, PHF6, GPC2, SEMA6A, MLLT11, PALM2AKAP2, G3BP1, MEX3B, SPSB4, MED13, LRRC70

Transcription factor: NEUROD4 (neuronal differentiation 4)
